GO term: salivary gland cavitation
Species: Drosophila melanogaster
Database: Gene Ontology annotations
Description: The process in which the solid core of salivary epithelium gives rise to the hollow tube of the gland.
Identifier: GO:0060662
Synonyms: salivary gland invagination
Parent terms: is a tube lumen cavitation; part of salivary gland morphogenesis
Aspect: biological process
Evidence codes: IMP mutant phenotype

Genes annotated directly (1):
- fog (folded gastrulation): involved in, IMP PMID:28263180
